Organism: Mus musculus
Source: DoRothEA, low-confidence levels D and E
Confidence scale: A (highest, curated) to E (lowest, predicted from motifs or co-expression)

Confidence E, positive mode of regulation (188):
0610030E20Rik, 4930503L19Rik, Aasdh, Adnp, Akap11, Alg10, Ap5m1, Aste1, Atf7ip, Atg4c, Atm, Atosa, Bbs10, Bhlhb9, Bicral, Bkgd, Btrc, C2cd5, Casp8ap2, Cbr4, Cd47, Cdc40, Cdk13, Cep97, Cept1,
Cggbp1, Cmtr2, Cpox, Creb1, Csrnp1, Dcaf17, Dclre1c, Dffb, Edrf1, Eed, Efcab7, Elmod2, Epg5, Ercc6, Eri2, Etfbkmt, Exoc1, Fam149b, Fancl, Fastkd3, Fbxo22, Fignl1, Fpgt, Fut10, Gabpa,
Gin1, Gopc, Gtf2a1, Haus3, Hfe, Hif1an, Hycc2, Ice2, Ift80, Ints2, Jrk, Jrkl, Kbtbd6, Kbtbd7, Klhdc10, Klhl12, Klhl28, Klhl9, Krcc1, Krit1, Med23, Mitd1, Mlh3, Mtnap1, Mtrf1,
Ncoa2, Nfxl1, Nme6, Nsun3, Orc4, Osgepl1, Pank2, Phf6, Pigm, Pign, Pigv, Pkn2, Polh, Ppip5k2, Prr14l, Ptcd2, Ptpn4, Pus7l, Rad17, Rbm48, Rbm4b, Rchy1, Rest, Rfx7, Rgs17,
Rnasel, Rnf170, Rpap2, Rsl1, Rsph3a, Rsph3b, Sass6, Saxo6, Scai, Scyl3, Sike1, Skp2, Slc25a40, Slc35b3, Slc35e2, Slc38a9, Slf2, Slfn1, Slfn2, Slfn3, Slfn4, Slx4ip, Smarcad1, Snrnp48, Spast,
Spin4, Stam2, Tasor, Tceanc2, Tefm, Tgds, Tia1, Tmem260, Tmem68, Togaram1, Trim2, Trip11, Trmt10b, Trmt13, Trmt1l, Ttc5, Ttc9c, Usp33, Vps50, Wdr11, Wdr5b, Wdsub1, Zbtb14, Zbtb3, Zbtb37,
Zbtb41, Zfp112, Zfp14, Zfp174, Zfp182, Zfp260, Zfp273, Zfp3, Zfp30, Zfp322a, Zfp354c, Zfp397, Zfp429, Zfp445, Zfp455, Zfp456, Zfp493, Zfp518a, Zfp58, Zfp605, Zfp62, Zfp623, Zfp661, Zfp691, Zfp708,
Zfp72, Zfp85, Zfp87, Zfp872, Zfp874a, Zfp874b, Zfy1, Zfy2, Zkscan3, Zkscan4, Zkscan7, Zmym1, Zscan26

Transcription factor: Zfp607b (zinc finger protein 607B)
